nociceptin receptor activity
Xenopus tropicalis, Gene Ontology annotations

Combining with the peptide nociceptin, and transmitting the signal across the membrane by activating an associated G-protein.

Identifier: GO:0001626
Synonyms: nociceptin/orphanin-FQ receptor activity; OFQ receptor activity; ORPH receptor; orphanin-FQ receptor activity
Parent terms: is a G protein-coupled opioid receptor activity; is a G protein-coupled peptide receptor activity
Aspect: molecular function
Evidence codes: IBA biological aspect of ancestor; IEA electronic annotation

Genes annotated directly (1):
- oprl1 (opiate receptor-like 1): enables, IEA; IBA
